Organism: Homo sapiens
Source: LncTarD

Positively regulated targets (1):
- SNHG1 (small nucleolar RNA host gene 1): Neuroblastoma, amplification, prognosis(-); PMID 27517149

Regulator (lncRNA or gene): MYCN (MYCN proto-oncogene, bHLH transcription factor)
